Structure: embryonic thoracic segment
Species: Drosophila melanogaster
Database: Alliance of Genome Resources curated wild-type expression
Description: Any thoracic segment of the embryo.
Identifier: FBbt:00000167
Parent terms: is a thoracic segment; is a embryonic segment; part of embryonic thorax
Child terms with annotated genes: embryonic prothoracic segment (9); embryonic mesothoracic segment (18); embryonic metathoracic segment (21); embryonic thoracic neuromere (3); embryonic thoracic dorsal sensory organ precursor cluster (3); embryonic thoracic lateral sensory organ precursor cluster (3); embryonic thoracic ventral sensory organ precursor cluster group (1); dorsal thoracic disc primordium (8); ventral thoracic disc primordium (10)

Genes expressed here (27):
- rpr (reaper): (embryonic stage 11, RNA in situ) PMID:12711543; (embryonic stage 12, RNA in situ) PMID:12711543
- E(spl)mgamma-HLH (Enhancer of split mgamma, helix-loop-helix): (embryonic stage 13, RNA in situ) PMID:10370119; (embryonic stage 12, RNA in situ) PMID:10370119; 2 more
- Taldo (Transaldolase): (embryonic stage 12, immunohistochemistry) PMID:12459274
- lms (lateral muscles scarcer): (embryonic stage 11, RNA in situ) PMID:21179520
- tsh (teashirt): (embryonic stage 10, immunohistochemistry) PMID:10637630
- caup (caupolican): (embryonic stage 13, in situ reporter) PMID:10952895
- E(spl)mdelta-HLH (Enhancer of split mdelta, helix-loop-helix): (embryonic stage 12, RNA in situ) PMID:10370119; (embryonic stage 13, RNA in situ) PMID:10370119; 2 more
- sca (scabrous): (embryonic stage 12, RNA in situ) PMID:1505521
- E(spl)m7-HLH (Enhancer of split m7, helix-loop-helix): (embryonic stage 13, RNA in situ) PMID:10370119; (embryonic stage 14, RNA in situ) PMID:10370119; 2 more
- en (engrailed): (embryonic stage 8, immunohistochemistry) PMID:3935318; (embryonic stage 7, immunohistochemistry) PMID:3935318
- Awh (Arrowhead): (embryonic stage 13, RNA in situ) PMID:23383144
- Lk (Leucokinin): (embryonic stage 17, RNA in situ) PMID:23010511; (embryonic stage 16, RNA in situ) PMID:23010511
- foxo (forkhead box, sub-group O): (embryonic stage 13, RNA in situ) PMID:14745961; (embryonic stage 14, RNA in situ) PMID:14745961; 5 more
- FMRFaR (FMRFamide Receptor): (embryonic stage 16, RNA in situ) PMID:23010511; (embryonic stage 17, RNA in situ) PMID:23010511
- pros (prospero): (embryonic stage 13, immunohistochemistry) PMID:26472170
- sens (senseless): (embryonic stage 13, immunohistochemistry) PMID:26472170
- Dll (Distal-less): (embryonic stage 11, in situ reporter) PMID:8824191; (embryonic stage 13, immunohistochemistry) PMID:26472170
- E(spl)m3-HLH (Enhancer of split m3, helix-loop-helix): (embryonic stage 12, RNA in situ) PMID:10370119; (embryonic stage 15, RNA in situ) PMID:10370119; 2 more
- Rfx (Rfx): (embryonic stage 10, RNA in situ) PMID:10767550; (embryonic stage 11, RNA in situ) PMID:10767550
- Con (Connectin): (embryonic stage, in situ reporter) PMID:1363542; (embryonic stage 12, RNA in situ) PMID:1363542; 3 more
- E(spl)m5-HLH (Enhancer of split m5, helix-loop-helix): (embryonic stage 14, RNA in situ) PMID:10370119; (embryonic stage 13, RNA in situ) PMID:10370119; 2 more
- E(spl)m8-HLH (Enhancer of split m8, helix-loop-helix): (embryonic stage 14, RNA in situ) PMID:10370119; (embryonic stage 15, RNA in situ) PMID:10370119; 2 more
- E(spl)mbeta-HLH (Enhancer of split mbeta, helix-loop-helix): (embryonic stage 15, RNA in situ) PMID:10370119; (embryonic stage 12, RNA in situ) PMID:10370119; 2 more
- Kal1 (Kallmann syndrome 1): (embryonic stage 14, RNA in situ) PMID:15533820
- ara (araucan): (embryonic stage 13, in situ reporter) PMID:10952895
- gsb (gooseberry): (embryonic stage 12, immunohistochemistry) PMID:8096813; (embryonic stage 13, immunohistochemistry) PMID:8096813; 2 more
- pnr (pannier): (embryonic stage 13, RNA in situ) PMID:10952895

Further genes annotated to more specific terms (34):
al, Antp, btd, cas, dib, disco, dpn, esg, FoxL1, grh, gsb-n, ham, Hey, jing, kn, mys, N, NetB, nub, pb, pdm2, robo2, Scr, sd, Ser,
sna, Sp1, ss, tgo, Toll-7, Ubx, unpg, wb, Wnt5
